HAT2 (AT5G47370) (part 1 of 3)
Arabidopsis thaliana, AGRIS AtRegNet

DAP-seq targets, PMID 27203113 (7589):
AT4G03810, AT3G44171, AT4G06630, IDD4, AT4G19970, AT2G18140, AT1G48730, AT3G58320, AT3G49307, AT1G55260, AT1G40099, AT1G74510, AT1G30820, NAC046, AT2G30230, AT3G45700, AT2G23780, EMB976, HMA5, AT1G56020, AT4G16790, AT5G15200, MIR405a, AT2G15610, AT5G09876,
IAR3, AT5G08315, AT3G06180, RALFL15, AT3G42690, AT5G08760, AT5G41830, AT3G42712, RTFL2, NAC036, LOX1, AT5G28550, AT1G36880, AT1G53420, AT3G24513, AT3G28440, ZIP6, GA20OX1, AT3G25280, ERF6, CYCB1;5, ARFA1D, AT1G43630, AT4G21500, ABCG43,
AT2G03932, ARG1, AT1G62370, LBD40, CBP60G, PIRL3, AT1G18760, AT4G35710, ORG1, AT2G23200, AT4G09462, AT5G54569, LAC3, TAF11, AT4G30400, AT4G04953, GRF2, AT5G41765, AT1G67280, SOB3, AT4G32870, AT2G05260, AT3G43620, PSD2, MAX2,
AT4G31510, AT3G07500, AT5G03435, ZAT, LGO, AT5G44900, AT5G26670, AT2G15910, AT5G10190, HDG9, NUDX13, AT3G59870, AT5G03120, AT2G15500, AT5G47970, AT5G57565, PUX4, BRU6, AT3G60380, PR5K, HPL1, AT5G18550, AT3G31450, AT3G13130, INT2,
MUB6, CKX2, AT4G16640, AT1G35183, AT3G29639, AT3G47680, ALF5, AT5G35890, AT5G42140, AT5G45120, LOX3, AT5G61530, IPK1, AT4G04880, PROPEP6, AT3G06240, TRM18, VRN5, SK6, AT3G27886, AT5G41761, AT2G03690, AT2G17705, BGLU24, LBD5,
SCPL51, AT1G58020, AT4G20810, AT1G73600, AT5G15790, AT3G21710, GAD5, CIPK4, AT2G10930, AT1G70020, AT5G37980, AT2G33830, AT2G04034, AT1G47435, AT2G28401, AT1G23170, AT2G25640, AT4G04316, AT5G57655, AT4G05160, AT1G74360, AT1G19397, FUS6, AT1G30470, AT1G70870,
TIP4;1, AT1G28580, AT2G22620, AT2G07483, AT3G61290, AT4G12540, AT5G67050, RAP2.4, AT5G11460, AT1G67050, AT1G24620, DPA4, GH9B9, AT1G67850, AT2G21235, AT4G36988, AT3G30388, APT4, TBL15, AT4G10050, AT1G11240, AT4G12820, AT5G56420, CYP82C4, STY8,
AT1G02960, AT1G21140, AT2G37470, AT3G23870, SUVH6, AT4G00420, GLR2.6, AT3G25725, AT5G27230, AT2G13542, AT2G04360, AT4G16451, AGL23, AT3G24040, AT5G24320, AT1G52565, ACD11, RBP31, SOFL2, AT4G20250, AT2G03100, AGL49, SCL30A, AT2G19410, MLO12,
AT2G23060, AT5G28210, EXLB1, AT1G24610, AT1G76720, AT4G10110, AT4G03876, AT4G15715, AT1G68660, AT5G53490, EXPA25, AT1G42420, LSH2, AT2G24240, AT5G55565, PAP19, AT1G53930, AT5G41720, AT2G16050, AT1G32710, RK1, AT4G04790, AT1G36510, AT5G28672, AT1G30940,
AT1G26410, LCR21, CID8, AT4G22430, AT4G34320, AT3G17110, AT3G24670, BRL1, AT2G24625, AT5G46270, ICK6, SCRL9, AT5G45095, P4H5, AT5G24220, CYP724A1, AT5G44840, WES1, AT3G44640, SAM-2, AT5G28050, SERAT3;2, AT1G27300, AT5G52280, AT3G55290,
AT5G40710, AT1G20970, MBD7, AT5G04440, AT2G02060, AT3G58570, ML2, SERK5, AT4G31470, AT5G64190, AT3G48460, AT1G02470, LCR35, LCR22, AT2G19970, GPAT1, ATA1, ABCB1, AT1G66460, AT5G57210, AT1G73550, XTH15, AT3G52990, B ALPHA, AT1G64625,
AT4G16146, NPC2, AT4G03811, AT5G28570, AT3G29075, AT1G19968, AT3G56480, AT3G27883, AT5G45510, AT3G50665, AT2G43670, CHX21, AT2G37020, HEMG2, AT3G29410, AT2G25790, AT3G30570, AT1G66820, AT3G28560, AT3G28923, AT1G42705, AT5G28823, CNGC4, AT1G04490, AT1G44510,
ALDH2B4, AT3G54000, EXPA17, BBX29, AT4G22580, AT2G03936, AT1G60590, AT1G59930, AT5G03330, RABB1a, EXPA4, DiT2.2, AT3G05250, AT5G66816, AT4G20730, Z-ISO, AT2G34740, SCRL16, AT5G26330, AT4G00290, AT2G01422, AT3G06310, MIR173, UBC23, AT2G24990,
AT5G38100, AT1G31100, CSTF77, AT5G63087, AT5G66950, AT3G44710, NTT, AT4G11642, AT5G23430, CNBT1, AT5G53500, AT3G20620, AT1G23037, GATA9, AT5G58790, AT2G40745, LpxB, AT1G18610, VIIIA, AT1G16858, AT4G12950, AT5G25451, ERF8, PTP1, AT5G35570,
AT5G28560, HAC5, UGT71C1, IRT1, EME1B, AT3G24480, AT1G62981, AT2G19870, AT5G04120, AT5G42610, OEP16-1, MGDC, AT3G42970, AT3G49220, AT1G32970, AT1G53010, AT3G33595, AT5G28625, AT1G14170, OHP, AT5G22400, AT1G31940, AT1G12855, NPQ7, AT4G10490,
AT2G10990, AT1G31110, AT1G45000, BSU1, BOU, BGAL5, AT2G34357, AT4G08340, AT4G26630, DA1, CYP71A16, MYB85, AT1G34570, AT4G30060, TPS21, AT1G61180, PRA7, AT4G20470, AT4G10910, AT3G45245, SOB5, AT4G26040, AT4G16165, AT5G25920, AT2G23870,
AT1G61685, HCAR, ATL15, CIPK12, AT4G17940, COR27, AT4G01703, Hsp81.4, AT5G63085, AT2G05150, AT4G11430, AT1G62510, AT1G60410, AT1G21050, AT1G51480, UPS5, NAS4, AT3G45910, MIR869, SBH2, AT1G77525, FAR4, AT1G54050, APS4, IMPA-5,
MYB57, AT4G15563, GSO1, CHX25, AT2G11650, AT1G75000, AT3G17830, AT5G33330, AT1G56380, AT5G32619, AT1G26930, AT5G42635, RTFL8, IDD5, AT1G53635, AT1G26190, AT5G63940, RECQL2, AAP8, AT5G62620, AT5G53451, ABCG9, HCA2, RWP1, CYP78A9,
AT5G52840, PME44, AT1G55690, AT1G18340, CYCA2;1, AT1G68470, AT4G12360, AT2G22890, AT1G11090, AT1G66880, SEH, AT2G16890, LOG9, AT3G05830, MAKR3, AT2G32020, LTP, CYT1, AT4G36750, NAP12, CSLA10, SGR9, AT1G52390, FSD1, AT1G53610,
PCR1, HAK5, AT5G50860, CYP706A1, AT5G17760, AT5G33070, AT4G29700, TGA7, HAT9, AT4G28430, AT5G25757, TCP8, AT2G26692, AT5G22860, AT3G32040, AT5G23640, AT4G08510, SADHU3-1, TPPE, UGT84A2, LATE, AT5G49790, FBL17, RBL4, SLK2,
AT3G28705, MIR172c, NOI, AT3G44245, LCR7, EIL2, AT5G09940, LCR58, AT2G39130, AT2G12680, BLH6, KUP11, AT5G59662, AT1G33813, AT2G23148, AT1G15670, AT5G33415, SK14, AT4G13500, AT1G34740, ABCI8, NHL25, AT3G42206, AT1G37210, ACA1,
AT5G29020, OPT6, CUL4, CYP79C2, AT4G18820, AT4G24805, AT1G14130, AT5G36226, CSLD6, AT1G30930, EXL3, AT1G59535, AT4G07940, AT4G39170, EMB1025, DCF, SIP2, AT3G29800, AT3G24100, AILP1, AT2G37050, AT2G20280, KCS8, AT2G04050, AT1G24310,
RABA6a, AT5G50100, AT2G35859, AT1G33200, ULP1D, EDR2, EER5, AT2G26240, TOPP6, AT3G19550, OFP13, RAV1, ABCG34, AT1G31730, AT3G45555, AT1G31710, LSM3B, RUP1, AT2G16800, AT1G75710, CLE14, AT1G36520, AT5G27810, AT1G24735, AT4G14650,
AT3G30747, AT4G18380, AT5G18600, TET3, AT4G37690, RTV1, AT5G26850, AT5G02890, AT1G65352, AT1G64650, AT4G00270, LOX4, AT5G28830, AT4G36600, AT5G44680, AT4G09860, UGT73C7, AT2G13590, AT3G48745, AT1G67340, AT3G28330, UND, BOR1, AT5G65207, WRKY17,
AT4G17920, AT2G33710, SCRL15, SAMBA, AT1G02290, AT3G42935, RLP5, GLIP2, AT2G19120, AT3G43432, AT1G77520, FUM2, NHD1, AT1G21320, AT2G07185, AT4G09090, AT3G43623, MYB24, AT2G42060, AT5G25930, AT5G02910, VPS60.2, HAI3, AT2G39725, AT5G35932,
AT5G14790, AT1G78250, AT4G09580, AT2G24530, AT2G07640, AT2G14760, AT5G16453, AT5G53090, AT4G31960, AT4G06674, AT5G25420, ACA5, AT5G38197, AT5G27140, AT3G43358, GUS1, AT3G12710, GPK1, MED9, AT1G52460, C/VIF1, GAE5, MIR778, PYD1, ARLA1C,
AT4G14740, AT5G52605, AT2G18810, AT2G03915, AT2G36550, AT3G27680, GPAT4, AT5G50140, AGL33, ASA2, AT4G08878, ML4, AT1G48700, AT2G15850, AFP3, DELTA-TIP, AT1G30090, ROPGEF14, AT3G30187, AT3G25720, AT4G06564, RBK1, AT3G25290, AT3G04390, BPA1,
AT2G05190, MYB90, AT5G33315, AT1G43200, AT1G16670, AT1G13930, ABCA2, AT3G63233, AT1G17660, AT1G62950, AT3G02250, PFA-DSP2, AT5G38010, AT5G47530, AT1G32172, AT4G39060, CYP71B20, AT5G64100, AT3G50840, AT2G24620, GSTU6, AT1G54930, AT4G12100, TBL14, AT5G51310,
AT1G54640, ZAC, AT4G02660, SVL1, AT1G70185, AT1G34440, AT3G21960, AT3G16180, AT1G52610, FAB1, AT3G16432, AT3G32455, NAC060, ARI14, AT4G38060, UBC29, MSRB8, AT5G24500, IRX12, SQE3, AT5G51680, AT1G34220, AT2G03565, JAG, CDKE;1,
AT2G28060, scpl48, LBD1, AT2G28330, AT3G43550, AT1G61080, PIN6, MES11, AT5G65320, AT1G44674, AT3G53250, AT1G03700, AT5G25940, AT4G13580, AT1G65560, AT5G46100, NPY5, TK1b, AT1G36936, AT3G18600, AT1G02770, AT5G05450, AT5G03930, AT3G05940, AT5G58412,
CESA6, WRKY35, ATS1, RTFL12, DEAR3, AT5G53030, ATDOF4.2, ELF4-L3, AT4G22610, PUB17, ATERDJ2A, 5PTase12, AT3G03828, AT2G05294, AT5G37790, AT3G52360, AT3G03000, PEX10, RLP55, AT3G61980, AGL48, AT2G27540, AT4G04130, AT5G55870, Cand8,
AT3G31980, AT4G21950, AT3G59765, AT1G29160, AT1G30050, AT1G23724, MBR1, AT5G38700, TCP5, AT4G21520, AT2G16340, AT5G43535, AT1G43835, SR1, AT1G34046, AT3G30110, AT4G35660, EXPA24, AT2G16860, BUD2, AT1G33420, AT3G07870, AT5G66800, AT4G26820, AT4G23610,
BHLH101, AT4G00890, TIL2, AT1G30845, AT1G15130, cpHsc70-2, AT2G15012, AT3G31317, AT2G22030, BST1, AT2G07740, AT5G50170, AT2G26440, PE11, CYCA1;1, AT1G17200, RAP2.2, AT1G58010, AT2G22790, AT5G02930, AT4G19670, AT5G38090, AT5G23212, DAW1, AT2G03380,
HIPP21, RD21B, PWD, PDF1.3, AT5G16250, AT5G25020, MT3, AT2G11240, AT2G15060, AT2G03560, AT5G02350, CYP71B38, AT1G80870, PSAE-1, AT1G42650, AT3G43830, AT3G27770, AT2G24693, AT1G06990, AT1G63510, AT4G17140, AT1G50140, NAC3, AT1G05710, AT4G07339,
PUM10, AT2G03330, AT5G40605, AT3G59370, AT2G03350, AT3G46385, AT5G38710, VIM2, CYP81F2, AT2G05812, AT4G13630, AT1G26773, AT1G49200, AT4G11310, ORA59, RUXF, GGT2, AT5G44417, AT3G47610, KUP6, AT4G37570, AT3G17480, GA3OX3, HEMA3, ERF3,
AT5G44250, AT3G12760, AT2G12557, AT5G60390, HSFA6B, AT3G44780, AT1G67480, AT1G65830, PIP5K1, TET4, SCPL34, SKdZeta, AT1G67200, AT5G65360, HISN6B, CYP82F1, AT5G25290, AT2G05230, TBL11, AT4G05490, AT5G10160, ABCC14, AT3G60480, TSA1, AT1G02700,
ERD2, AFP1, AT3G05165, SHI, AT4G09649, SAC3A, TFL1, AT2G13463, HVA22H, MSH5, LACS9, AT2G15000, AT3G44240, ARC5, TBL26, AT2G27650, AT1G02270, AT1G20795, ACR1, AT1G07747, CSN5A, AT1G34500, MYB112, HK1, AT3G30370,
DEX1, ABI5, AT5G61445, AT1G36942, AT4G05510, AT4G37705, AT5G05070, AT1G67580, NHX5, AT3G21295, AT2G13175, AT2G01510, AT2G22160, SPA1, FU, ALE2, HCC2, AT5G24155, PLA2-DELTA, AT3G43230, DAYSLEEPER, MOB1-like, AT5G65590, ATATH8, AT1G43765,
J20, AT4G04170, CHX17, AT2G01990, ATTPS6, AT3G30391, AT5G28288, AT2G18850, AT1G59833, AT5G57670, NIT3, AT1G50280, AT3G43990, AT4G27210, AT2G05645, AT4G05091, CID6, AT3G42472, AT1G77020, AT1G32110, AT4G27654, AT4G20200, AT1G20691, SQE6, AT4G10030,
LHCA3, PLAT1, AT4G33780, AT3G13370, AT4G06700, PROT2, AT5G15140, AT1G42699, PK1B, AT4G04547, AT2G14045, AT3G52210, AT2G01010, AT4G36460, MKP1, AT2G01023, DIS2, VPS24.2, AT4G29930, AT2G03370, AT3G52050, AT5G38650, ARFB1A, AT3G61330, CYC3B,
AT5G25310, AT5G35495, E1 ALPHA, SAG21, MIR418, AT5G16700, AT4G37100, AT3G42400, AT1G32030, HOT5, AT3G45840, AT4G17975, AT2G02670, CYP87A2, AT3G29385, AT3G31365, AT1G32045, AT2G03790, AT2G32240, AT1G69485, AT4G32100, AT1G16850, AT1G11265, MCT2, AT2G43340,
AT5G35140, EML4, AT1G72510, AT1G26730, AT1G20590, AT3G16080, AT1G35590, AK-HSDH II, KAN3, AT1G54905, AT3G16800, AT3G32917, AT2G05420, AT5G28263, AT5G03500, UMAMIT13, AT4G23760, GLR2.3, AT3G01880, AT5G28300, LRX3, AT1G10690, GA20OX3, AGP24, AT3G44160,
HRS1, emb1138, AT1G56500, AT5G47180, AT1G64920, AT1G22420, AT1G60010, AT3G17130, AT3G29110, AT2G14793, AT3G16555, RGF2, AT4G18282, AT4G04315, RBX1, AT2G36835, AT3G19340, AT5G42010, CRU3, AT2G14940, AT4G35070, AT4G32820, AT3G59020, AT5G40140, AT3G45243,
AT2G14070, AT1G52120, AT1G54660, SNF7.2, WRKY61, AT2G17590, AT3G42245, AT1G10300, AT2G23067, AT4G00467, AT4G39160, AT1G36600, WRKY39, AT5G27500, AT3G24420, AT1G72870, TWN2, WAG1, AT2G03030, AT2G12945, AT3G25210, CYP702A5, AT2G01175, AT5G40900, AT1G77580,
TCP4, AT1G37037, AT3G26590, AT3G21338, AT5G37017, AT3G24490, AT3G14540, AT5G51105, AT5G28260, AT3G29636, AT3G48205, AT2G05310, AT4G06551, AT1G22630, AT2G40240, SUC7, UPL7, AT1G44094, AT1G62530, AT4G13050, AT3G30160, ERF-1, P40, AT2G31432, SAG20,
AT5G39540, PUB45, CYP71B25, RIN13, AT1G08900, AT5G35480, AT4G16380, AT1G53190, AT3G52500, AT1G36732, AT4G38670, MYB2, AT5G08240, AT5G12850, BIP3, SLAH1, AT2G16405, AT5G27990, AT5G32875, LSH5, AT1G61880, AT5G17190, CUC2, AT3G09975, RRTF1,
AT2G06540, KCO6, CEL3, PFK6, AT4G16610, AT1G36680, LPPepsilon1, CNGC17, AT4G19740, ZAR1, TIM17-2, AT1G10820, AT3G32410, AT2G24750, AT4G10603, AT4G36195, SBT4.12, WNK2, AT4G08094, AT3G60730, AT3G60961, NAC076, TLL1, CYP702A7P, AT2G23920,
RGTA2, UBC4, PYL13, VDAC5, AT4G08160, ZIP10, AT2G10931, AT2G37420, SULTR3;4, Erv1, AT5G60520, AT1G34200, AT3G42450, AT1G27030, MIR319b, AT1G55700, BTI2, AT1G10640, AT3G21690, AT5G42640, FAH1, RWA3, IREG2, NRB4, CYP59,
RABA5a, AT1G47830, AT4G10600, AT4G02480, AT1G60200, AT1G75590, ARI4, AT5G06790, AT5G37474, CSLB06, PLA2-ALPHA, ELF4, AT5G24180, AT3G25260, RHD6, AT5G54890, NSP4, AT2G11830, AT5G40460, AT3G22961, SGR5, WRKY54, NAC101, AT2G23020, XEG113,
AT3G15980, GEX3, AT2G36724, AT2G24080, GTC2, PEX13, ORC5, MIR832, MIR393b, AT1G73860, AT5G53650, SMB, AGO9, AT2G10237, AT2G28220, LCR26, AT5G44820, AT5G15820, NAI1, AT4G08053, ALB3, AT1G43050, UMAMIT35, AT1G71710, UCP2,
AT2G05540, HA2, AT2G19750, AT1G27040, GATL5, AT2G41820, AT5G06520, AT3G24690, AT2G19100, MYB72, AT2G16955, SLP3, AT2G30020, AT1G43667, CLC-C, AT1G22410, AT2G23720, AT1G36070, AT2G28540, AT1G56630, AT2G38510, AT4G28890, AT1G67450, AT1G45207, PLPB,
ILL6, AT4G30460, AT3G24780, AT1G37007, MED21, PARP1, EDA24, AT5G50060, AT1G34160, TXR1, AT3G30383, AT3G48640, PPR40, AT4G23770, AT5G49138, AT1G14560, AT1G56400, AT5G42420, AT3G27030, AT1G13390, IAA14, AT1G07560, AXS1, AT5G28940, AT4G03945,
ATH9, ECT8, GRP14, LCR17, AT4G11170, AT2G34810, AT5G63990, AT4G11175, FY, AT1G68250, AT2G01680, AT2G05670, AT5G35960, TT10, BRL2, AT1G28390, AT3G07840, AT4G22214, AGL79, CDPK19, AT5G33251, MYA2, AT2G30660, AT4G15975, AT1G65180,
AT2G05020, RD2, SMO2-1, AT2G07486, AT3G29634, AT3G15810, REV, AT3G46500, AT2G21110, FIE, AT5G03510, AT5G28673, RGTB1, AT5G47490, AT1G60545, AT1G29550, AT1G62760, AT4G08136, AT5G28712, AT2G36950, FZR2, UXS6, RALFL24, AT3G51750, JAL22,
AT2G40440, SWEET7, AT2G14710, AT1G13360, AT5G42232, ACBP4, PLDGAMMA3, AT5G49530, AT5G35810, AT4G36370, AT4G13990, YAB2, AT2G19050, OMTF3, PYL6, AT1G23670, AT4G06501, AIB, TRM12, AT3G25750, AT4G30090, AT2G16250, ACA6, AT3G29570, CLL1,
AGY1, LBD8, AT1G35790, ET2, AT4G08151, CRF3, AT4G16070, ATRER1C1, AT4G22820, AT4G39280, AT4G02320, TOM3, TRM23, AT3G13670, AT3G53670, AT1G12540, AT3G48650, AT3G42590, AT5G35798, AT1G54610, AT1G29195, AT2G28200, AT4G37810, MPK6, UMAMIT32,
MYB83, HST, AT1G74010, AT1G27670, MYB68, AT4G15765, AT5G59230, CYP81D4, AT2G26520, AT2G45126, eIFiso4G2, AT3G44805, AT3G42980, AT2G30220, AT5G48020, AT1G51035, AT2G29679, AT4G05632, AT4G05018, AT3G31312, AT5G26290, AT2G29970, FVE, NIC3, PPC1,
AT1G48510, SIR, AT4G10290, AT5G13240, CLE12, LCR45, AT4G15242, AT2G21520, AT2G07210, AT2G17115, AT1G35450, DRT100, AT3G17155, AT5G40790, AT4G07967, AT1G30260, SQD2, HXK1, AT2G48130, AT3G46270, PAO2, AT4G22740, AT4G10220, AT5G38750, RR2,
CEST, AT5G05650, AGP25, CSLG3, AT2G34150, AT1G45120, AT2G20470, AT1G07930, AT4G38690, IAA33, AT1G08580, FPF1, AT1G27200, DGL, TIR1, MIR838, AT3G42410, RAV2, AT5G43870, AT4G39840, AT1G49960, AT1G42450, AT3G55566, AT3G59650, AGP4,
AT1G31750, MEE66, AT-HSFA5, AT2G15220, AT5G28464, AT3G05155, At17.1, AT1G13670, AT3G26910, AT1G02300, AT2G03700, AT5G60380, AT1G63960, AT1G43715, AT2G36210, AT5G66440, AT1G16600, AT1G20823, AT1G35120, AT1G31319, RR22, AT2G31110, AT2G16220, AT2G11170, PKp3,
SK16, AT3G47980, AT1G35900, MEKK1, CYP705A33, AT4G22545, CYCA3;4, AT4G10160, AT2G14630, CYP71A19, AT5G40620, AT2G06580, RLK, AT4G00610, TRH1, BIR1, EIN3, AT3G29797, PIL6, WRKY47, AGP5, AT5G16070, AT1G24270, AT3G27980, AT2G43550,
CR88, AT3G07540, AT1G69080, CDF3, TTG1, AT1G53380, RIC10, AT4G25250, AT1G07520, AT2G31940, WRR4, AT1G21327, AT1G62270, AT1G36890, U2B'', AT2G01330, AT1G19000, AT4G29270, AT5G11940, AT2G23440, MSL5, AT4G13160, AT2G15017, AT3G44150, AT1G52942,
OXP1, AT3G11230, AT4G25370, AT1G35513, CCP3, PIP5K2, AT5G22990, AT3G23270, AT3G43205, PTAC16, AT5G12940, MYB95, PROPEP2, AT3G27950, SPT16, RAP2.12, AT4G19530, AT5G28065, AT2G47050, TRZ1, AT1G44760, AT5G37010, AT5G45640, OPS, BHLH32,
AT5G28140, AT5G18450, SADHU1-1, IDL1, DAD1, AT5G57625, AT1G80230, ESP, AO, AT5G35605, AT4G00880, NET1B, HHP4, VPS24.1, AT4G15430, AT2G15770, IPP1, AT5G04047, KMS1, CYP705A5, AT1G16950, AT1G52090, LRX2, LBD33, AT1G13610,
AT5G23870, AT3G29170, CPK16, AT2G42955, AT4G26485, AT2G12340, AT1G43940, AT4G33870, AT2G16490, AT1G21730, AT1G61330, AT5G51340, MTO1, AT4G00305, NADK2, AT3G17940, LOS1, EXPA12, AT1G71870, ENDO3, AT3G20610, AT5G27035, AT1G70250, AT5G35601, AT5G56960,
LCR48, AT5G11570, RSZ22a, ACC1, AT4G29905, AT1G48690, AT4G01350, AT4G33040, AT4G19140, AT2G10802, AT5G49600, AT1G06980, OFP7, PDE338, AT3G50560, RIC5, EML1, LCR29, WRKY59, AT5G55350, AT5G04080, AT2G40980, AT1G15640, AT2G14840, AT3G20490,
RGL1, AT3G59710, AT2G39980, DD18, HB34, RR23, AT3G43510, AT3G14520, AT4G33120, FD, TRP1, AT4G08135, AT2G16980, CYP79A4P, SOS2, AT5G50115, AT3G43400, IQD31, BGLU6, AT4G21216, MYBR1, ALY2, AT1G43980, AT3G31930, AT2G30600,
AT2G40815, AT2G07290, HDG3, AT1G18850, AT3G07600, AT4G31260, MAN2, CBL5, STI, AT1G07210, AT5G07570, AT2G03972, AT2G24330, AT3G29572, ELP, GH9B17, AT5G36990, PAP2, AT4G15040, AT1G43030, NDB1, AREB3, UAH, SUV2, AT1G47920,
AT1G56220, AT4G08033, WOL, AGK2, AT4G04296, AT5G66060, LARP1c, AT1G17780, AT4G14020, AT1G73200, AT3G07670, BLH5, AT5G04860, AT1G58130, AT1G03890, LCR75, AT5G38790, XGD1, HB-7, AT1G26680, AT4G23740, AT4G06525, KNAT4, BRCC36A, AT2G03955,
FUT4, PHT1;2, AT2G13160, MIR172e, AT1G04040, GLL22, AT5G46950, AGL12, FUC95A, ESL1, AT1G49360, AT5G56200, SGT1B, EDA12, AT5G44705, AT1G52450, AT5G30440, AT4G10390, AT1G63570, PEL1, bZIP48, AT2G03570, AT4G23432, ARF20, AT2G29780,
AT5G36230, BXL1, AT2G16905, MSR2, UGLYAH, ACO1, AT2G04420, AT3G59470, AT1G23030, AtS40-3, CPISCA, AT1G13635, AT1G70740, AT2G15560, AT5G51055, PGRL1B, AT3G26050, AT1G21630, AT1G23500, AT2G06450, AT2G13706, RKD3, AT1G49310, AT4G20820, AT3G25400,
PIRL9, Hop1, AT3G57310, AT2G05435, FBS1, AT1G35220, MYB62, AT3G57800, AT3G61825, SKS2, AT3G16510, FAO3, AT1G34510, AT5G52050, AT5G13181, AT5G44630, AGL38, AT2G46490, AT1G77530, AT3G43833, IAA9, AT2G34700, EXPA9, BEH2, AT1G78060,
AT4G08330, AT1G14590, TT7, AT5G65650, PSBQ-2, AT2G14910, AT1G47813, AT1G47970, AT4G01245, AT2G30700, CER2, AT2G16690, AT3G10185, SADHU5-2, AT1G61350, AT3G27327, AT1G36210, AT4G28703, AT5G35737, AT3G29620, AGP1, AT2G05133, ILR3, AT5G19350, AT5G23235,
RBL2, IRX15, AT1G50650, AT1G68330, PIN7, AT1G29620, AT3G45230, AT4G08110, AT5G06040, PSKR1, CAM5, AT2G07150, AT5G11490, WAK3, AT3G31430, AT3G20650, HSFB4, EXT13, AT4G08050, ABCF5, SHH1, AT4G37235, AT4G14105, SDH2-2, PAB8,
CCR3, CKX7, IND, MIR157b, UCNL, ABS2, PP2-B12, AT4G12980, AT4G24950, AT1G76940, AT5G05657, PFK1, AT3G28915, DOF2.4, AT1G27210, AT1G55380, AT2G14450, SHM6, LCR28, AT1G69460, HAT2, AT1G34520, AT5G06020, MYB59, AT2G24340,
AT5G25422, MLP34, AT2G22720, AT1G44810, AT3G59240, AGL19, PKT4, AT3G58510, AT5G06610, AT5G34871, MAPKKK14, WRI4, AT5G15510, ANL2, AT5G38005, RAP2.7, BIO1, AT3G07210, GEK1, AT2G43590, AT1G14688, AT1G44641, AT1G23130, AT1G75610, AT2G19890,
AT3G21100, AT5G47390, AT5G21070, HDG10, VSP2, AT5G31821, ACA.l, AT4G11190, AT3G50720, AT1G50450, AT3G26770, AFB2, MYB47, AT1G20990, AT4G19730, AT5G32610, AT1G68430, AT4G16490, AT5G07685, AT3G62570, MIR867, AT2G04570, AT1G61860, AT2G04820, HMA2,
EXGT-A3, AT1G52320, AGP10, AT1G69790, AT5G05370, AT2G12646, AT2G15025, CRL, AT1G28700, AT1G72430, LURE1.1, ASG3, ENT7, AT4G04990, ABC4, AT2G23890, GA20OX2, AT1G43810, CYCJ18, CYP705A3, AT3G19900, AT2G19400, SPS2, ALA1, AT4G21213,
AT5G61290, DREB1A, AT1G27220, AT4G15070, AT2G05430, AT5G44360, AT3G29690, AT1G36200, YUC5, AT2G03660, AT3G01310, AT1G05370, AT4G08780, AT3G42420, SRFR1, AT5G42170, AT3G60490, AT5G27870, CLE16, AT2G46050, IDD2, AT1G36320, AT3G43715, AT4G25310, BRK1,
SIP3, AT2G25312, AT3G28295, HAP13, AT4G14350, AT3G28310, AT5G05600, AT5G17740, RHA1A, AT4G29710, AT4G21437, AT2G03550, AT3G10770, AT2G24960, mtLPD1, AT5G35610, AT3G24216, AT5G61490, AT1G04680, AT1G50970, EDA11, AT3G11770, AT4G07454, AT5G52530, MYB121,
rps15ae, AT1G56553, STIPL1, AT3G33145, ty2, AT3G25590, ACT12, AT2G28507, AT1G03960, RHS14, AT4G37440, AT1G35320, FBR12, AT5G35130, PFD5, AT3G23530, AT3G06090, FLP, AT4G30050, AT3G42330, AT4G16765, UGT78D2, VSR3, AT1G56675, YUC7,
PCS1, AT1G36650, AT1G35250, AtMYB103, ARGAH1, AT2G11851, AT1G20360, VTC5, AT4G07586, E13L3, AT2G05130, SS2, AT5G28662, CPK29, AT1G53039, NBR1, IQD27, AT3G42310, AT1G48422, UMAMIT21, AT4G32295, AT2G11180, AT1G68110, AT1G66860, AT2G11640,
UGT74F2, TET8, AT1G37038, AT5G38275, AT3G28280, AT5G53750, PGAZAT, AT1G63850, CLE41, AT1G36495, AT4G02110, AT4G38080, AT5G37476, AT5G42620, RAC10, FAF2, BZIP34, ATSPO11-1, AT5G45275, KLCR2, AT4G13650, NIP4;2, AT1G27385, AT2G18070, MSRB1,
AT4G11770, AT1G70470, LUL1, AT2G20010, AT2G06906, EDS5, AT2G44500, CIP7, AT2G14846, AT4G11180, AT2G25210, RTFL19, PRT1, AT2G44798, AT3G01410, AT5G34840, AT3G50520, AT1G42600, AUF1, AT5G25030, AT1G36060, TRM11, AT4G08076, AT1G68810, KT1,
NUDT17, AT3G46585, AT4G06752, NST1, AT1G19840, AT5G35310, AT2G16015, AT1G28310, ARV1, LAX1, CLC-A, GrxC5, AGL36, AT3G33005, ARR4, JAZ3, AT5G67411, AT5G48595, BTS, AT2G24280, AT5G14690, FAD2, AT5G06630, OPT2, AT1G50590,
TCH2, PHB3, AT2G18323, LTPG2, AT1G66250, EDA16, AT2G01008, AT2G16580, AT3G30836, AT4G10865, AT4G29654, ACA9, JAL33, TMK1, CIPK23, AAP7, AT1G51300, AT5G56850, GLDP1, AT3G19030, AT3G26490, AT3G05550, MP, LOH2, GDU3,
AT1G20490, AT3G15330, PIN1, HMGA, AT1G48290, AT1G65920, AT4G07830, PRP4, AT5G35800, ATPMEPCRB, AT3G55600, RLM3, AT3G42656, AT5G34560, AT2G10110, AT3G07570, AT3G05727, AT4G12510, AT4G39040, CYP96A10, PAP6, TOPP1, AUG4, scpl22, AT4G07795,
ERF15, MPK5, AT5G57785, AT1G67780, MYB116, CXXS1, AT5G12323, AT1G35510, AT4G30490, MAD1, AT5G11325, AT1G33120, MBD13, AT5G60980, BGAL8, A/N-InvF, AT5G02690, AT4G15390, AT2G28680, AT1G60910, AT5G35344, AT2G09388, NAC1, AT2G15020, AT5G42955,
AT1G47946, AT1G23220, CYCB2;1, AT1G48870, AT5G32089, AT5G16740, AT3G24460, APY2, IBH1, AT4G22470, AT5G33075, cPT9, AT5G35470, TBL19, AT4G15150, NDPK3, AT4G32378, UGT74E2, AT5G29015, SUMO3, PUB4, AT1G60060, LBD37, AT1G59800, AT5G04910,
sks11, SCL14, MAKR4, SPPL4, NAP, LCR3, AT4G34600, AT5G22875, PP2-A3, AT1G47317, UXS1, AT4G39672, SCAMP3, SGP1, AT4G36840, AT5G67610, AT3G51670, CYP71B19, FLA5, AT3G42190, TCP11, MAPKKK20, SDH4, AT5G57120, AT3G32445,
AT4G16748, AT1G31210, AT4G16530, AT1G30920, AT5G36010, XPO1B, LOX2, PDIL1-3, BIGYIN, AT4G24130, AT3G27360, AT1G35170, AT5G28930, AT5G48700, TUBG1, AT2G32320, AT4G23730, AT1G22067, AT1G42490, EMB1135, AT5G39220, AT3G43820, AT3G62900, AT5G38690, AT4G25780,
AT5G17350, AGL90, AT1G50730, AT2G07550, MBD02, MYC2, AT1G54095, AT3G56410, AT2G28580, AT2G39530, AT1G12938, GTG1, SMZ, AT5G26770, AT5G35250, GLYI4, AT3G55590, AT3G48235, TUF, AT4G22440, AT1G26798, sks16, AT5G46080, SKP1, AT5G16920,
MOR1, NAC067, AT2G10020, GATA29, GT2, AT5G60840, AT5G37930, AT1G35400, UGT72E2, PRE5, AT1G55045, AT3G45180, AT5G18065, BGLU45, AT1G80910, DCP5-L, PDE135, AT5G19110, AT2G34123, NIT2, AT1G50220, AT1G36280, AT1G17400, PnsB2, AT1G53050,
OPR3, AT3G15470, CAX3, AT3G55700, AT4G06654, AT2G01460, AT1G57565, AT3G30330, AT5G41350, AT5G35607, AT3G44510, AT2G11465, AT3G49420, AT5G62970, AT4G08038, AT3G28855, AT5G32800, SCPL43, LBD29, AT4G02120, AT4G17453, AT3G29431, AT5G50050, AT3G49300, AT4G08262,
AT1G21940, AT4G08692, GlcNAc1pUT1, NEK1, SPX3, AT4G36850, FLP1, NUB, AT1G04650, AT2G06025, AT2G42340, AT1G12250, MYB48, AT5G46645, AT5G65660, XDH2, BGLU29, AT3G14880, WDR5a, AT3G53770, AT4G35910, AT1G80170, AT2G04690, TT1, AT4G24300,
AT1G65570, AT4G01455, OTP85, AT5G15995, AT1G32720, AT2G28605, AT3G50337, AT1G36140, MES16, CYP51G1, EDA31, AT1G56210, LCR6, AT1G47660, AT3G30705, AT2G11166, AT2G28510, AT1G35180, OPT9, AT2G36571, CID12, AP4.3A, XYL4, AT4G24100, AT2G04041,
SADHU1-2, AT5G44060, KRP6, AT5G40860, AT2G45820, AT1G01260, AT5G32440, AT1G25480, AT1G29830, AT3G33115, AT3G18779, SPCH, AT1G50050, GONST3, BLH1, AT1G31550, AT1G77500, AT5G25790, SRG1, AT3G27884, AT3G30190, AT2G19090, AT1G43415, AT3G29220, UMAMIT3,
AT1G43040, QWRF4, APL, AT1G68570, AT5G17720, AT3G27970, AT1G11655, ECT7, ISU1, WRKY48, AT5G03220, AT4G06636, AT1G36675, AT3G24530, MYB22, AT3G23040, AT3G20460, AT1G56385, AT2G18680, HEN1, AT2G27360, PROT1, HMG1, AT5G28644, AT5G28664,
AT2G35220, UGT84B1, AT1G12570, AT3G22750, UMAMIT25, AT2G35208, AT2G07270, AT1G07128, SADHU5-1, AT2G16710, AT1G36078, AT5G51845, OTP51, AT5G28010, MBD5, AT2G46360, AT5G16730, EDD1, AT5G55270, MUG7, AT2G04235, NUDT18, AT1G36990, TAF15b, AT5G14600,
AT2G06400, AT1G23270, AT5G33392, AT4G07869, AT1G34020, AT3G44000, LLG3, AT5G24170, AT3G61020, NADK1, AT4G03010, TT8, AT3G09980, TH9, ROT4, MYB78, PLC9, AT4G07786, AT2G15318, RALFL22, AT5G37520, TET9, AT4G10470, AT1G16750, AT4G04760,
AT2G07620, GSL04, AT5G46500, AT5G30390, AT2G33760, OPT4, AT3G22810, UMAMIT17, AT3G61160, AT1G30945, AT2G18190, UGE5, AT1G28306, TT5, GORK, AT2G11450, AT5G50150, GLP4, AT5G27700, AT3G44262, CZF1, AT1G68710, AT5G35290, AT1G63055, AT2G02730,
AT5G25305, AT3G07660, AT2G15600, TBL23, NF-YB1, OFP6, AT2G32280, AT4G25900, CYP707A1, scpl20, AT2G45090, GBF6, AT5G29295, AT5G35965, AT4G28840, AT4G14251, SBT3.5, AT2G15170, CYP71B21, VLN3, PIP1A, AT1G66540, AT5G36903, AT5G33393, AT1G21920
